Organism: Homo sapiens
Source: Harmonizome dataset Pathway Commons Protein-Protein Interactions
Set type: interacting protein
Association: protein-protein associations from low-throughput or high-throughput protein-protein interaction data
Measurement: association by data aggregation

Genes (2284):
AAK1, AARS1, AASDHPPT, ABAT, ABCA1, ABCA9, ABCB1, ABCD3, ABCE1, ABCF1, ABL1, ABLIM1, ABLIM3, ABO, ABRA, ACAA1, ACACA, ACACB, ACAD9, ACADM, ACAT1, ACLY, ACO2, ACOT13, ACOX1,
ACP1, ACSL4, ACSM3, ACSS2, ACTA1, ACTA2, ACTB, ACTBL2, ACTC1, ACTG1, ACTG2, ACTN1, ACTN4, ACTR1A, ACTR2, ACTR3, ADAMTS20, ADAMTSL4, ADD1, ADIPOR1, ADNP, ADRB2, AFAP1, AFDN, AFG3L2,
AGK, AGL, AGO1, AGO2, AGO3, AGPAT1, AGR2, AHCY, AHNAK, AHNAK2, AIFM1, AIFM2, AIMP1, AIMP2, AJAP1, AK2, AKAP1, AKAP11, AKAP12, AKAP5, AKAP7, AKAP8, AKAP9, AKR1C1, AKR7A2,
AKT1, ALB, ALDH18A1, ALDH1B1, ALDH2, ALDH3A2, ALDH9A1, ALDOA, ALDOC, ALKBH7, ALPK3, ALYREF, AMPD1, ANGPT2, ANK2, ANKAR, ANKHD1, ANKRD17, ANLN, ANP32A, ANP32B, ANPEP, ANXA1, ANXA11, ANXA2,
ANXA4, ANXA6, ANXA7, AP1B1, AP2A1, AP2A2, AP2B1, AP2M1, AP2S1, AP3B2, AP3D1, AP3M1, AP3S1, AP4B1, APC, APEX1, APLP1, APOBEC3B, APOBEC3C, APOE, APOL2, APRT, AR, ARCN1, ARF1,
ARF4, ARF5, ARF6, ARFGAP1, ARFGEF2, ARG1, ARHGAP1, ARHGAP17, ARHGAP21, ARHGAP24, ARHGAP32, ARHGDIB, ARHGEF1, ARHGEF10L, ARHGEF11, ARHGEF12, ARHGEF6, ARHGEF7, ARID4B, ARID5B, ARL2, ARPC1A, ARPC2, ARPC3, ARPC4,
ARPC5, ARPC5L, ARR3, ARRB1, ARRB2, ARSB, ASAH1, ASB2, ASCC3, ASNS, ASPH, ATAD3A, ATAD3B, ATG13, ATG2A, ATG3, ATG4B, ATG7, ATIC, ATM, ATP1A1, ATP1B3, ATP2A2, ATP5F1A, ATP5F1B,
ATP5F1C, ATP5ME, ATP5MF, ATP5MG, ATP5MK, ATP5PO, ATP6V1A, ATP6V1B2, ATP6V1C1, ATP6V1D, ATP6V1E1, ATP6V1G2, ATP6V1H, ATP9A, ATR, ATXN2L, AURKA, AURKB, AXIN1, AZI2, BABAM2, BACH2, BAG2, BAG5, BAG6,
BAHCC1, BANF1, BCAP31, BCKDHA, BCLAF1, BICRA, BLVRB, BMP2K, BOLA2, BPNT1, BPTF, BRCA1, BRCA2, BRD10, BRI3BP, BRIX1, BROX, BRWD1, BSG, BSN, BTK, BUB1, BUB3, BYSL, BZW1,
BZW2, C11ORF48, C11orf58, C18orf32, C1QBP, C4A, CAB39, CACNA1G, CACYBP, CAD, CALB1, CALCOCO2, CALCR, CALD1, CALM1, CALML5, CALR, CALU, CAMK1D, CAMK2A, CAMK2D, CAMK2G, CAMKK2, CAND1, CANX,
CAP1, CAPG, CAPN1, CAPNS1, CAPRIN1, CAPZA1, CAPZA2, CAPZB, CARM1, CASP10, CASP3, CASR, CAT, CAV1, CAVIN1, CAVIN3, CBFB, CBL, CBLB, CBR1, CBR3, CBS, CBX3, CCAR1, CCDC22,
CCM2L, CCNB1, CCNB2, CCT2, CCT3, CCT4, CCT5, CCT6A, CCT7, CCT8, CD2AP, CD44, CD46, CD59, CD63, CD81, CD9, CDC26, CDC37, CDC42, CDC42BPB, CDC42EP1, CDC5L, CDC73, CDCP1,
CDIPT, CDK1, CDK13, CDK2, CDK3, CDK4, CDK5, CDK5RAP2, CDK7, CDV3, CDYL, CEACAM1, CELF2, CENPA, CENPF, CENPV, CEP170, CEP290, CEP55, CES2, CFAP91, CFL1, CFL2, CHAF1B, CHCHD3,
CHD4, CHEK1, CHLSN, CHMP2A, CHMP4B, CHUK, CIRBP, CKAP4, CKAP5, CKB, CKM, CKMT1A, CLDN3, CLEC11A, CLIC1, CLIC2, CLIC5, CLINT1, CLNS1A, CLPB, CLSTN1, CLTA, CLTB, CLTC, CLTCL1,
CMBL, CMIP, CNBP, CNDP2, CNGA3, CNN2, CNOT1, CNOT11, CNOT4, CNP, CNTN5, CNTNAP2, COASY, COBLL1, COG1, COG4, COG6, COMMD5, COMT, COPA, COPB1, COPB2, COPE, COPG1, COPG2,
COPRS, COPS2, COPS3, COPS4, COPS5, COPS6, COPS7A, COPS7B, COPS8, COPZ1, CORO1B, CORO1C, COXFA4, CPA1, CPLX1, CPNE1, CPNE8, CPOX, CPSF2, CPSF6, CPSF7, CREB1, CRISPLD2, CRK, CRKL,
CROCC, CS, CSE1L, CSF1, CSK, CSMD2, CSN2, CSNK1A1, CSNK1A1L, CSNK1D, CSNK2A1, CSNK2B, CST4, CSTA, CSTB, CTBP1, CTNNA1, CTNND1, CTPS1, CTPS2, CTR9, CTSA, CTSB, CTSD, CTSH,
CTTN, CUL2, CUL3, CUL4A, CUL5, CYBA, CYC1, CYCS, CYFIP1, CYP2C8, CYP2U1, CYP4Z2P, DAB2, DACT1, DAGLB, DAPK3, DARS1, DAZAP1, DBN1, DBT, DCD, DCN, DCPH1, DCTN2, DCXR,
DDAH1, DDB1, DDOST, DDR1, DDX1, DDX17, DDX18, DDX20, DDX21, DDX24, DDX27, DDX39A, DDX39B, DDX3X, DDX3Y, DDX42, DDX47, DDX5, DDX50, DDX51, DDX54, DDX6, DECR1, DEK, DENND3,
DENND6B, DGAT2L7P, DGKE, DGKG, DGKH, DGKZ, DHRS2, DHRS7, DHX15, DHX16, DHX29, DHX30, DHX36, DHX40, DHX58, DHX9, DIAPH1, DIMT1, DIP2B, DIRAS2, DKC1, DLAT, DLD, DLST, DMD,
DMWD, DNAAF5, DNAH2, DNAH3, DNAH8, DNAJA1, DNAJA2, DNAJB1, DNAJB11, DNAJB12, DNAJC10, DNAJC13, DNAJC7, DNM1, DNM1L, DNM2, DNMT1, DOCK1, DOCK5, DOK1, DPM1, DPY30, DPYSL2, DRC4, DRD1,
DRD2, DRD3, DRG1, DSC1, DSC2, DSG1, DSP, DST, DSTN, DTD1, DTYMK, DUSP15, DUT, DYNC1H1, DYNC1I2, DYNC1LI1, DYNC1LI2, DYNLL1, DYNLRB1, EBNA1BP2, ECH1, ECPAS, ECSIT, ECT2, EDC4,
EEF1A1, EEF1A2, EEF1B2, EEF1D, EEF1G, EEF2, EFHD2, EFTUD2, EGFR, EHD1, EHD4, EHHADH, EHMT2, EIF2AK4, EIF2S1, EIF2S3, EIF3A, EIF3B, EIF3C, EIF3D, EIF3E, EIF3F, EIF3G, EIF3H, EIF3I,
EIF3K, EIF3L, EIF3M, EIF4A1, EIF4A3, EIF4B, EIF4E, EIF4G1, EIF4G2, EIF4G3, EIF4H, EIF5, EIF5A, EIF5A2, EIF5B, ELAVL1, ELFN1, ELMO1, ELP1, EMD, EME1, EMG1, EML4, ENO1, ENO2,
ENO3, EP400, EPB41, EPB41L1, EPB41L2, EPB41L3, EPB41L5, EPC1, EPCAM, EPDR1, EPN1, EPPK1, EPRS1, EPS15, EPS15L1, ERBB3, ERBIN, ERC1, ERC2, ERH, ERLIN1, ERLIN2, ERP44, ESD, ESR1,
ESYT1, ESYT2, ETF1, ETFA, ETV3, ETV6, EWSR1, EXOC1, EXOC4, EXOSC1, EXOSC10, EXOSC9, EZR, F3, F7, FAF1, FAF2, FAM117B, FAM120A, FAM91A1, FANCD2, FANCI, FANCM, FAR1, FARS2,
FARSB, FASN, FASTKD1, FAU, FBL, FBLIM1, FBXO2, FBXO22, FCHO2, FCSK, FDFT1, FEN1, FER, FERMT2, FERMT3, FH, FHL2, FIG4, FILIP1, FIS1, FKBP1A, FKBP4, FLCN, FLG2, FLII,
FLNB, FLNC, FLOT1, FLOT2, FMR1, FN1, FNIP1, FNTA, FNTB, FOSL1, FOSL2, FOXC1, FOXC2, FOXP1, FRMD6, FRMPD4, FSCN1, FTSJ1, FTSJ3, FUBP1, FUBP3, FURIN, FUS, FYCO1, FYN,
FZD10, FZR1, G3BP1, G3BP2, G6PD, GABARAP, GABARAPL1, GABARAPL2, GABRR1, GAK, GALE, GALK1, GANAB, GAPDH, GAR1, GARS1, GART, GBE1, GCDH, GCN1, GDI1, GDI2, GEMIN2, GEMIN4, GEMIN5,
GET3, GET4, GFAP, GFPT1, GLDC, GLMN, GLRX3, GLUD1, GLYR1, GMFB, GMPS, GNAI1, GNAI2, GNAI3, GNB1, GNB1L, GNB2, GNB4, GNE, GNL2, GNL3, GOLGA2, GOLGA7, GOLGB1, GOT1,
GP1BA, GP1BB, GPA33, GPC4, GPC6, GPI, GPN1, GPR158, GPRC5A, GPX4, GRB10, GRB2, GRIK1, GRIK3, GRM4, GRM5, GRM7, GRM8, GRWD1, GSK3A, GSK3B, GSN, GSTK1, GSTM1, GSTM3,
GSTO1, GSTP1, GTF2B, GTF2I, GTF3C4, GTPBP4, GUK1, GYG1, GYS1, H1-1, H1-10, H1-2, H1-4, H1-5, H2AC1, H2AC13, H2AC19, H2AC21, H2AC4, H2AX, H2AZ1, H2AZ2, H2BC11, H2BC12L, H2BC13,
H2BC14, H2BC17, H2BC21, H2BC9, H3-3A, H3-4, H3C2, H4C6, HACD3, HADH, HADHA, HADHB, HAT1, HBA2, HBB, HBE1, HBG1, HBG2, HBS1L, HBZ, HCFC2, HDAC1, HDAC2, HDAC5, HDAC6,
HDHD5, HDLBP, HEATR1, HEBP2, HIP1, HIP1R, HIRA, HIRIP3, HJURP, HK1, HK2, HLA-A, HLA-B, HMGA1, HMGB1, HMGB2, HNF4A, HNRNPA0, HNRNPA1, HNRNPA1L2, HNRNPA2B1, HNRNPA3, HNRNPAB, HNRNPC, HNRNPD,
HNRNPDL, HNRNPF, HNRNPH1, HNRNPH2, HNRNPH3, HNRNPK, HNRNPL, HNRNPM, HNRNPR, HNRNPU, HNRNPUL1, HOXA10, HOXB5, HP1BP3, HPRT1, HRNR, HSD17B10, HSD17B4, HSP90AA1, HSP90AA2P, HSP90AB1, HSP90B1, HSPA1B, HSPA1L, HSPA4,
HSPA5, HSPA6, HSPA7, HSPA8, HSPA9, HSPB1, HSPD1, HSPE1, HSPG2, HSPH1, HTATSF1, HTRA1, HUWE1, HYOU1, IARS1, IARS2, ICAM1, IDH1, IDH2, IDH3A, IDI1, IDS, IFIT5, IFRD1, IFRD2,
IGF2BP1, IGF2BP2, IGF2BP3, IGF2R, IGHG1, IGHG2, IGHM, IGKV1-5, IGKV4-1, IGSF8, IKBIP, IKBKB, IKBKE, IKBKG, IL16, IL1B, ILF2, ILF3, ILK, IMMT, IMPDH2, INA, INPP4B, INPPL1, INSM1,
INTS1, IPO4, IPO5, IPO7, IPO8, IPO9, IQCB1, IQGAP1, IQGAP2, IQGAP3, IRS4, ISG15, IST1, ITGA11, ITGA2, ITGA3, ITGA4, ITGA5, ITGA6, ITGAL, ITGAV, ITGB1, ITGB3, ITGB4, ITGB5,
ITGB6, ITGB7, ITM2C, ITPR3, ITSN2, IWS1, JUN, JUP, KALRN, KANK2, KARS1, KBTBD6, KCNAB1, KCND2, KCNE4, KCNG3, KCNJ2, KCTD3, KEAP1, KHDRBS1, KHSRP, KIAA0319, KIDINS220, KIF11, KIF12,
KIF20B, KIF26A, KIF2C, KIF3A, KIF5A, KIF5B, KLC1, KLC4, KLF10, KMT2A, KNTC1, KPNA2, KPNB1, KRAS, KRI1, KRT1, KRT10, KRT13, KRT14, KRT15, KRT16, KRT17, KRT18, KRT19, KRT2,
KRT24, KRT3, KRT31, KRT4, KRT5, KRT6A, KRT6B, KRT6C, KRT7, KRT75, KRT76, KRT77, KRT78, KRT8, KRT80, KRT82, KRT9, KTN1, KYAT3, KYNU, LACTB, LAMB2, LAMP1, LANCL2, LAP3,
LARP1, LARP4, LARP4B, LARS1, LASP1, LBR, LBX2, LCN12, LCP1, LDHA, LDHAL6A, LDHB, LEO1, LETM2, LGALS1, LGALS3BP, LGALS4, LGALS7B, LGMN, LIG4, LIMA1, LIMS1, LMNA, LMNB1, LMO7,
LONP1, LONRF2, LOX, LPCAT2, LRBA, LRP11, LRP1B, LRP4, LRPPRC, LRRC57, LRRC59, LRRFIP1, LRRFIP2, LSM12, LSM2, LSM3, LTN1, LUC7L2, LUC7L3, LUZP1, LUZP2, LYAR, LYPLA1, LYPLA2, LYZ,
MACF1, MACROD1, MACROH2A1, MAG, MAGEB10, MAGED2, MAGI1, MAP1A, MAP1B, MAP2K4, MAP3K1, MAP3K11, MAP3K14, MAP3K3, MAP3K5, MAP3K7, MAP4, MAP7, MAP7D1, MAPK1, MAPK10, MAPK14, MAPK3, MAPK8, MAPK9,
MAPKAP1, MAPKAPK2, MAPRE1, MARCKS, MARCKSL1, MARK2, MARK3, MARK4, MARS1, MAST4, MATN4, MATR3, MAX, MBNL1, MCAM, MCF2L2, MCM2, MCM3, MCM4, MCM5, MCM6, MCM7, MCTP2, MDC1, MDH1,
MDH2, MDM2, MDN1, MED12L, MED14, MELK, MEMO1, MFHAS1, MIB1, MIDEAS, MIF, MINPP1, MKI67, MLEC, MLST8, MOB1A, MOGS, MOV10, MPP1, MPRIP, MRE11, MRGBP, MROH1, MRPL13, MRPL14,
MRPL16, MRPL19, MRPL43, MRPL45, MRPL53, MRPS23, MRPS28, MRPS34, MRPS6, MRPS9, MRTFA, MRTO4, MSH6, MSN, MSR1, MTA2, MTDH, MTHFD1, MTNR1A, MTNR1B, MTOR, MTREX, MTRF1, MUC13, MUC3A,
MUC5AC, MUS81, MVB12A, MVP, MX1, MYB, MYBBP1A, MYBL2, MYC, MYG1, MYH1, MYH10, MYH11, MYH14, MYH9, MYL12A, MYL12B, MYL4, MYL6, MYL6B, MYLK2, MYO18A, MYO1A, MYO1B, MYO1C,
MYO1D, MYO1E, MYO1F, MYO3B, MYO6, MYOCD, MYOT, MZT2B, NAA10, NAA15, NAA38, NABP2, NACA, NADSYN1, NAIP, NANS, NAP1L1, NAP1L4, NAPA, NAPG, NARS1, NAT10, NAV3, NBR1, NCAPG,
NCBP1, NCCRP1, NCKAP1, NCOA7, NCOR1, NCOR2, NDUFA2, NDUFA5, NDUFA9, NDUFAF3, NDUFS1, NDUFS2, NDUFS3, NDUFV2, NECAP2, NEDD4, NEFM, NEK9, NEXN, NFATC2, NFATC3, NFIL3, NHERF1, NHP2, NIF3L1,
NIPSNAP1, NIPSNAP2, NKTR, NMD3, NME1, NME2, NOL6, NOLC1, NOMO2, NONO, NOP10, NOP2, NOP53, NOP56, NOP58, NOS3, NPC1L1, NPEPPS, NPHP1, NPM1, NPR1, NPTX2, NQO1, NQO2, NRDC,
NRP1, NSDHL, NSMAF, NSUN2, NTPCR, NUAK1, NUCLEOLIN, NUDC, NUDT1, NUDT21, NUDT3, NUFIP2, NUMA1, NUP153, NUP155, NUP188, NUP205, NUP210, NUP214, NUP62, NUP88, NUP93, NUP98, NXF1, OAT,
OBSCN, OBSL1, OLA1, OPA1, OPHN1, OPRM1, OSBP, OTUB1, OTUD1, OTUD4, OTUD5, OXCT1, OXSR1, P3H1, P4HA2, P4HB, PA2G4, PABPC1, PABPC3, PABPC4, PABPN1, PADI2, PAFAH1B1, PAFAH1B2, PAFAH1B3,
PAICS, PAK1, PAK5, PALD1, PALM2AKAP2, PAN2, PARP1, PAWR, PCBD1, PCBP1, PCBP2, PCK2, PCM1, PCMT1, PCNA, PCP4, PCP4L1, PDAP1, PDCD10, PDCD5, PDCD6, PDCD6IP, PDE4D, PDE4DIP, PDHA1,
PDHA2, PDHB, PDIA3, PDIA4, PDIA6, PDLIM4, PDLIM5, PDLIM7, PDPK1, PDS5B, PDXK, PEA15, PEBP1, PELP1, PES1, PFDN2, PFKFB2, PFKFB3, PFKL, PFKM, PFKP, PFN1, PFN2, PGAM1, PGAM2,
PGAM5, PGD, PGK1, PGM2, PGRMC1, PHACTR4, PHB1, PHB2, PHF20, PHF5A, PHF6, PHGDH, PHKA2, PHLDB2, PHLPP1, PI4KA, PICALM, PIGK, PIK3C2A, PIK3CG, PIK3R1, PIK3R2, PIM1, PIN1, PIP,
PIP4K2C, PITPNB, PITX2, PKLR, PKM, PKN1, PKN2, PKP1, PLA1A, PLA2G4A, PLAA, PLCB3, PLCD3, PLCG1, PLEC, PLEK2, PLEKHH1, PLIN3, PLK1, PLOD1, PLOD2, PLOD3, PLS1, PLS3, PLXNB2,
PML, PMVK, PNP, POF1B, POLG, POLR1A, POLR1B, POLR1C, POLR1E, POLR1F, POLR1G, POLR2A, POLR2C, POLR2E, POLR2G, POLR3A, POP1, POP4, POTEKP, PPA1, PPA2, PPIA, PPIB, PPID, PPIH,
PPIL1, PPIP5K2, PPL, PPM1A, PPM1B, PPM1G, PPP1CA, PPP1CB, PPP1CC, PPP1R12A, PPP1R9B, PPP2CA, PPP2R1A, PPP2R1B, PPP2R2A, PPP2R2B, PPP2R2D, PPP2R3B, PPP3CA, PPP3CB, PPP3R1, PPP5C, PPP6R3, PPT1, PRDX1,
PRDX2, PRDX3, PRDX4, PRDX6, PREX2, PRG4, PRKAA1, PRKAA2, PRKAB1, PRKAB2, PRKACA, PRKACB, PRKAG1, PRKAG2, PRKAR1A, PRKAR1B, PRKAR2A, PRKAR2B, PRKCA, PRKCB, PRKCD, PRKCG, PRKCI, PRKCSH, PRKDC,
PRKG1, PRMT1, PRMT5, PRP4K, PRPF19, PRPF3, PRPF31, PRPF38B, PRPF39, PRPF4, PRPF6, PRPF8, PRPH, PRPS2, PRR11, PRR5, PRRC1, PRRC2A, PRRC2C, PRXL2A, PSAT1, PSEN1, PSEN2, PSIP1, PSMA1,
PSMA2, PSMA3, PSMA4, PSMA5, PSMA6, PSMA7, PSMB1, PSMB2, PSMB3, PSMB4, PSMB5, PSMB6, PSMB7, PSMC1, PSMC2, PSMC3, PSMC4, PSMC5, PSMC6, PSMD1, PSMD11, PSMD12, PSMD13, PSMD2, PSMD3,
PSMD4, PSMD6, PSMD9, PSME3, PSMG1, PSMG2, PSPC1, PTBP1, PTCH2, PTER, PTGES2, PTGES3, PTGFRN, PTGR3, PTK2, PTK2B, PTPN11, PTPN23, PTTG1IP, PUF60, PUM1, PUS1, PWP1, PXN, PYCR1,
PYCR2, PYCR3, PYGB, QARS, QDPR, QKI, QPCT, QPCTL, RAB10, RAB11A, RAB11B, RAB11FIP5, RAB12, RAB14, RAB15, RAB1A, RAB21, RAB33B, RAB35, RAB39A, RAB3C, RAB5A, RAB5B, RAB5C, RAB6A,
RAB7A, RAB8A, RABL6, RAC1, RAC2, RACGAP1, RACK1, RAD23A, RAD23B, RAD50, RAE1, RAG1, RAI14, RALA, RALB, RALGAPA1, RALY, RAN, RANBP1, RANBP2, RANBP6, RANBP9, RANGAP1, RAP1A, RAP1B,
RAP2B, RAP2C, RARS1, RASGRP2, RAVER1, RB1CC1, RBBP4, RBBP6, RBBP7, RBFA, RBFOX2, RBM10, RBM12, RBM14, RBM28, RBM3, RBM34, RBM39, RBM4, RBMS2, RBMX, RBMXL2, RBPJ, RCBTB1, RCC1,
RCC2, RCN1, RCN2, RDX, RFC4, RFX7, RGS3, RHOA, RHOB, RHOC, RHOG, RICTOR, RIF1, RIGI, RIMS2, RIPK3, RNF130, RNH1, RO60, ROCK1, RPA1, RPA2, RPA3, RPAP2, RPL10,
RPL10A, RPL10L, RPL11, RPL12, RPL13, RPL13A, RPL14, RPL15, RPL17, RPL18, RPL18A, RPL19, RPL21, RPL22, RPL23, RPL23A, RPL24, RPL26, RPL26L1, RPL27, RPL27A, RPL28, RPL29, RPL3, RPL30,
RPL31, RPL32, RPL35, RPL35A, RPL36, RPL36A, RPL36AL, RPL37A, RPL38, RPL4, RPL5, RPL6, RPL7, RPL7A, RPL8, RPLP0, RPLP1, RPLP2, RPN1, RPN2, RPP30, RPRD1B, RPRD2, RPS10, RPS11,
RPS12, RPS13, RPS14, RPS15, RPS15A, RPS16, RPS17, RPS18, RPS19, RPS2, RPS20, RPS21, RPS23, RPS24, RPS25, RPS26, RPS27, RPS27L, RPS28, RPS29, RPS3, RPS3A, RPS4X, RPS5, RPS6,
RPS6KA1, RPS6KA3, RPS6KA4, RPS6KA6, RPS7, RPS8, RPS9, RPSA, RPTN, RRAS, RRBP1, RRM1, RRP12, RRP1B, RSL1D1, RSU1, RTCA, RTCB, RTRAF, RUNX1, RUNX2, RUVBL1, RUVBL2, S100A11, S100A16,
S100A6, S100A7, S100A8, S100A9, SACS, SAFB, SAFB2, SAG, SAMD9L, SAMHD1, SAR1A, SAR1B, SARNP, SARS1, SARS2, SART3, SBNO2, SCAP, SCIN, SCP2, SCRIB, SCYL2, SDC3, SDCBP, SDF2,
SDF2L1, SDF4, SDHA, SDHB, SEC11C, SEC16A, SEC22B, SEC23A, SEC23B, SEC24A, SEC24B, SEC24C, SEC31A, SEC61B, SEH1L, SELE, SELENBP1, SEPTIN11, SEPTIN2, SEPTIN7, SEPTIN9, SERBP1, SERPINB1, SERPINB13, SERPINB2,
SERPINB3, SERPINB4, SERPINB6, SERPINH1, SET, SETD3, SETX, SF1, SF3A1, SF3A2, SF3A3, SF3B1, SF3B2, SF3B3, SF3B4, SFN, SFPQ, SGO2, SGPL1, SGTA, SH2B3, SH3BGRL2, SH3BP4, SH3GL2, SH3RF1,
SHANK2, SHBG, SHC1, SHE, SHMT2, SHOC2, SIGLEC10, SIK2, SIK3, SIN3A, SIPA1, SIPA1L3, SIRT7, SKP1, SLC1A5, SLC25A1, SLC25A10, SLC25A11, SLC25A13, SLC25A22, SLC25A3, SLC25A4, SLC25A5, SLC2A1, SLC2A14,
SLC2A3, SLC3A2, SLC5A3, SLC7A1, SLIRP, SLK, SLX1B, SLX4, SMAD3, SMAD5, SMAP2, SMARCA4, SMARCA5, SMC1A, SMC3, SMC4, SMC6, SMCHD1, SMG1, SMN2, SMTN, SMU1, SMURF1, SMYD4, SNAP23,
SND1, SNRNP200, SNRNP70, SNRPA, SNRPB, SNRPC, SNRPD1, SNRPD2, SNRPD3, SNRPE, SNRPF, SNRPG, SNU13, SNW1, SNX1, SNX19, SNX2, SNX3, SORBS1, SOS1, SPATA24, SPATA31H1, SPECC1, SPECC1L, SPHK1,
SPIN1, SPIN3, SPINDOC, SPR, SPTA1, SPTAN1, SPTBN1, SQOR, SQSTM1, SRBD1, SRC, SRI, SRM, SRP14, SRP54, SRP68, SRP72, SRP9, SRPK1, SRPK2, SRPX, SRRM1, SRRM2, SRRT, SRSF1,
SRSF10, SRSF11, SRSF2, SRSF3, SRSF5, SRSF6, SRSF7, SRSF9, SSB, SSBP1, SSBP3, SSR1, SSR4, SSRP1, ST13, ST13P4, ST6GALNAC6, STARD10, STAT1, STAT3, STAT5B, STAU1, STBD1, STIP1, STK10,
STK3, STK38, STK38L, STK4, STMN1, STOM, STON2, STRAP, STRN3, STX3, STX4, STX7, STXBP1, STXBP3, STXBP5, SUB1, SUCLG1, SUCLG2, SUMO1, SUMO2, SUMO3, SUN2, SUPT16H, SUPT5H, SURF4,
SVIL, SVOPL, SYK, SYN2, SYNCRIP, SYNE1, SYNGR2, SYNPO, SYNPO2, TAB1, TAB2, TAF15, TAF2, TAGLN2, TALDO1, TANK, TAOK2, TARDBP, TARS1, TBC1D15, TBC1D2B, TBK1, TBKBP1, TBL2, TCERG1,
TCF12, TCOF1, TCP1, TDG, TECR, TENM2, TENM3, TERF2, TERF2IP, TEX10, TEX2, TF, TFAM, TFG, TFRC, TGM1, TGM2, TGM3, THBS1, THEM6, THRAP3, TIA1, TIAL1, TIMM44, TIMM50,
TIPRL, TJP1, TK1, TKFC, TKT, TLN1, TLR10, TMA16, TMED10, TMED2, TMED9, TMEM131L, TMEM160, TMEM33, TMOD3, TMPO, TMPRSS11A, TMX1, TNFRSF18, TNFRSF1B, TNIK, TNIP2, TNK1, TNK2, TNPO1,
TNPO2, TNR, TNRC6B, TNS2, TOMM34, TOMM70, TOP1, TOP2A, TOP2B, TP53, TP53BP1, TP53I3, TPD52, TPH1, TPI1, TPM1, TPM2, TPM3, TPM4, TPP1, TPR, TPT1, TRA2A, TRA2B, TRABD2A,
TRAF2, TRAK1, TRAP1, TRAPPC3, TRIM21, TRIM24, TRIM25, TRIM28, TRIO, TRIP12, TRMT2A, TRMT61A, TRPM1, TRPV4, TRRAP, TSGA10, TSN, TSNAX, TTC39B, TTC4, TTC9C, TTLL12, TTN, TUBA1A, TUBA1B,
TUBA1C, TUBA3C, TUBA4A, TUBA4B, TUBA8, TUBB, TUBB1, TUBB2A, TUBB3, TUBB4A, TUBB4B, TUBB6, TUBB8, TUFM, TWF1, TWF2, TXN, TYMS, U2AF1, U2AF2, U2SURP, UACA, UBA1, UBA52, UBAP2L,
UBB, UBC, UBD, UBE2K, UBE2L3, UBE2M, UBE2N, UBE2NL, UBE2O, UBE2V1, UBE3B, UBL5, UBQLN1, UBQLN2, UBR4, UBR5, UBTF, UBXN1, UCHL1, UCK2, UGDH, UIMC1, ULK2, ULK3, UNC45A,
UPF1, UQCRFS1, USO1, USP10, USP11, USP12, USP15, USP19, USP24, USP36, USP39, USP45, USP46, USP48, UTP18, UTP3, VAC14, VAMP2, VAMP8, VAPA, VAPB, VARS1, VASP, VAV2, VAV3,
VCAM1, VCL, VCP, VDAC1, VDAC2, VHL, VIM, VPS13D, VPS26A, VPS28, VPS35, VPS45, VPS4B, VSNL1, VTA1, VTN, WASF2, WASHC2C, WASHC3, WASHC4, WBP2, WDFY3, WDR1, WDR11, WDR18,
WDR26, WDR36, WDR45, WDR45B, WDR48, WDR6, WDR77, WEE1, WIPF1, WIZ, WNK1, XKRX, XPO1, XPO4, XPO5, XPO7, XPOT, XRCC5, XRCC6, XRN2, XYLT1, YAE1, YAF2, YARS1, YBEY,
YBX1, YBX3, YES1, YLPM1, YTHDC2, YTHDF1, YTHDF2, YWHAB, YWHAE, YWHAG, YWHAH, YWHAQ, YWHAZ, ZBTB1, ZBTB18, ZBTB40, ZC3H18, ZC3H7B, ZFHX3, ZFR, ZNF106, ZNF24, ZNF354B, ZNF512B, ZNF541,
ZNF586, ZNF703, ZNF740, ZNFX1, ZRANB2, ZW10, ZWILCH, ZYX, ZZEF1

Set: FLNA
filamin A, alpha. The protein encoded by this gene is an actin-binding protein that crosslinks actin filaments and links actin filaments to membrane glycoproteins. The encoded protein is involved in remodeling the cytoskeleton to effect changes in cell shape and migration. This protein interacts with integrins, transmembrane receptor complexes, and second messengers. Defects in this gene are a cause of several syndromes, including periventricular nodular heterotopias (PVNH1, PVNH4), otopalatodigital syndromes (OPD1, OPD2), frontometaphyseal dysplasia (FMD), Melnick-Needles syndrome (MNS), and X-linked congenital idiopathic intestinal pseudoobstruction (CIIPX). Two transcript variants encoding different isoforms have been found for this gene.[provided by RefSeq, Mar 2009] (NCBI Entrez Gene Database, 2316)
Link: http://www.ncbi.nlm.nih.gov/gene/2316
